ABR (Homo sapiens): relations recorded in curated interaction databases

ABR interacts with ABL1 (IntAct) [PMID 17474147]; ADRA1A (IntAct/HPRD) [PMID 15525470]; ANK3 (BioGRID) [PMID 34079125]; APEX1 (BioGRID) [PMID 28986522]; APP (BioGRID) [PMID 21832049]; AURKB (BioGRID) [PMID 23443559]; CDKN1A (BioGRID) [PMID 23443559]; CEP250 (BioGRID) [PMID 23443559]; CEP57 (BioGRID) [PMID 23443559]; CEP76 (BioGRID) [PMID 23443559]; CSNK2A1 (BioGRID) [PMID 36736316]; CSNK2A2 (BioGRID) [PMID 36736316]; CSNK2A3 (BioGRID) [PMID 36736316]; ECT2 (BioGRID) [PMID 22990118]; ERBIN (BioGRID) [PMID 15123239]; EZR (IntAct/BioGRID) [PMID 29568061]; FGFR1 (IntAct/BioGRID) [PMID 35384245]; HERC2 (BioGRID) [PMID 25476789]; HNRNPL (BioGRID) [PMID 28611215]; HRAS (BioGRID) [PMID 30655611]; LNX1 (BioGRID) [PMID 22889411]; MOV10 (BioGRID) [PMID 22658674]; NXF1 (BioGRID) [PMID 22658674]; PJA1 (BioGRID) [PMID 21461837]; PLEKHA4 (BioGRID) [PMID 31091453].
ABR interacts with RHOA (BioGRID) [PMID 31871319]; RHOB (BioGRID) [PMID 31871319, 34079125]; SRSF1 (IntAct) [PMID 19116412]; STAU1 (BioGRID) [PMID 36232890]; TBK1 (IntAct) [PMID 29251827]; TNIP2 (BioGRID) [PMID 27609421]; TOMM20 (IntAct/BioGRID) [PMID 29568061]; TOP3B (BioGRID) [PMID 34709727, 35748872]; TP53 (BioGRID) [PMID 23443559, 32807901]; TRIM25 (BioGRID) [PMID 29117863]; TRIM67 (BioGRID) [PMID 36215168]; TRPV2 (IntAct) [PMID 29719613]; VIRMA (BioGRID) [PMID 29507755].